# membrane attack complex

Organism: Homo sapiens
Source: miEAA, miRPathDB GO Cellular component mature

microRNAs (2):
hsa-miR-3200-5p, hsa-miR-4539
